Relations of Homo sapiens FAM72A in curated interaction databases, through Pathway Commons

FAM72A interacts with MPPED2 (IntAct/BioGRID) [PMID 25416956]; NTAQ1 (IntAct/BioGRID) [PMID 32296183].